Organism: Homo sapiens
Source: Enrichr library Reactome Pathways 2024
Set type: genes taking part in a curated pathway
Resource: https://reactome.org/download-data

Genes (9):
SLC35C1, SLC35B4, SLC35A3, SLC35D1, SLC35B3, SLC35B2, SLC35A1, SLC35D2, SLC35A2

Gene list: Transport Of Nucleotide Sugars
